GO term: mitochondrial tryptophanyl-tRNA aminoacylation
Species: Caenorhabditis elegans
Database: Gene Ontology annotations
Description: The process of coupling tryptophan to tryptophanyl-tRNA in a mitochondrion, catalyzed by tryptophanyl-tRNA synthetase. In tRNA aminoacylation, the amino acid is first activated by linkage to AMP and then transferred to either the 2'- or the 3'-hydroxyl group of the 3'-adenosine residue of the tRNA.
Identifier: GO:0070183
Parent terms: is a tryptophanyl-tRNA aminoacylation; is a tRNA aminoacylation for mitochondrial protein translation
Aspect: biological process
Evidence codes: IBA biological aspect of ancestor

Genes annotated directly (1):
- prx-10 (Peroxisome biogenesis factor 10;Tryptophan--tRNA ligase, mitochondrial): involved in, IBA
